Organism: Sus scrofa
Source: Gene Ontology annotations
Aspect: molecular function
Evidence codes: IEA electronic annotation

Genes annotated directly (2):
- ADTRP (androgen dependent TFPI regulating protein): enables, IEA
- CEL (carboxyl ester lipase): enables, IEA

GO term: FAHFA hydrolase activity
Catalysis of the hydrolysis of the ester bond in a fatty acid ester of a hydroxy fatty acid (FAHFA), yielding a free fatty acid and a hydroxy fatty acid. FAHFAs are a class of endogenous bioactive signaling lipids in which a fatty acid is esterified to a hydroxyl group on a second fatty acid backbone.
Identifier: GO:0120573
Synonyms: fatty-acid ester of hydroxy-fatty-acid hydrolase activity
Parent terms: is a carboxylic ester hydrolase activity
